# Mafa (MAF bZIP transcription factor A)

Organism: Mus musculus
Source: TransmiR v3, ChIP-seq

Level 1: binding at a predicted promoter (5):
mmu-mir-1231 mmu-mir-6236 mmu-mir-6359 mmu-mir-6944 mmu-mir-702
